abnormal lactotroph morphology
Mus musculus, Mouse Genome Informatics, Mammalian Phenotype annotations of single-gene genotypes

any structural anomaly of an acidophilic cell of the anterior pituitary that produces prolactin

Identifier: MP:0008323
Synonyms: abnormal epsilon-acidophil morphology; abnormal lactotrope morphology; abnormal lactotropic cell morphology; abnormal mammotrope morphology; abnormal mammotroph morphology; abnormal mammotrophic cell morphology
Parent terms: is a abnormal adenohypophysis morphology
Child terms with annotated genes: increased lactotroph cell number (1); decreased lactotroph cell number (14); decreased lactotroph cell size (1)

Genes whose perturbation gives this phenotype (1):
- Anxa1 (annexin A1): Anxa1<tm1Rjf>/Anxa1<tm1Rjf> PMID:17026533

Further genes annotated to more specific terms (15):
- Pou1f1 (POU domain, class 1, transcription factor 1)
- Lhx3 (LIM homeobox protein 3)
- Slc6a3 (solute carrier family 6 (neurotransmitter transporter, dopamine), member 3)
- Drd2 (dopamine receptor D2)
- Pax8 (paired box 8)
- Cga (glycoprotein hormones, alpha subunit)
- Gh (growth hormone)
- Cacna2d2 (calcium channel, voltage-dependent, alpha 2/delta subunit 2)
- Esr1 (estrogen receptor 1 (alpha))
- Gsx1 (GS homeobox 1)
- Cdk4 (cyclin dependent kinase 4)
- Npc1 (NPC intracellular cholesterol transporter 1)
- tb (tumbler)
- Prl (prolactin)
- Gal (galanin and GMAP prepropeptide)
